Organism: Homo sapiens
Source: Harmonizome dataset HMDB Metabolites of Enzymes
Set type: metabolite
Association: protein-metabolite associations by manual literature curation
Measurement: association by literature curation

Genes (34):
APOA1, APOA4, APOA5, APOB, APOC3, APOE, CD36, CEL, CES1, CETP, CPT1A, CPT1B, CPT2, DGAT1, DGAT2, LIPA, LIPC, LIPE, LIPF, LIPG, LPL, MGLL, MOGAT1, MOGAT2, MOGAT3,
MTTP, P4HB, PLB1, PNLIP, PNLIPRP1, PNLIPRP2, PNPLA3, PNPLA4, SLC27A1

Gene list: TG(24:1(15Z)/18:4(6Z,9Z,12Z,15Z)/22:2(13Z,16Z))
Link: http://www.hmdb.ca/metabolites/HMDB52307
